GO term: positive regulation of intrinsic apoptotic signaling pathway in response to DNA damage
Species: Sus scrofa
Database: Gene Ontology annotations
Description: Any process that activates or increases the frequency, rate or extent of intrinsic apoptotic signaling pathway in response to DNA damage.
Identifier: GO:1902231
Synonyms: up regulation of intrinsic apoptotic signaling pathway in response to DNA damage; up-regulation of intrinsic apoptotic signaling pathway in response to DNA damage; upregulation of intrinsic apoptotic signaling pathway in response to DNA damage
Parent terms: is a regulation of intrinsic apoptotic signaling pathway in response to DNA damage; is a positive regulation of intrinsic apoptotic signaling pathway
Regulates: positively regulates intrinsic apoptotic signaling pathway in response to DNA damage
Child terms with annotated genes: positive regulation of intrinsic apoptotic signaling pathway in response to DNA damage by p53 class mediator (1)
Aspect: biological process
Evidence codes: IEA electronic annotation

Genes annotated directly (1):
- NACC2 (NACC family member 2): involved in, IEA

Further genes annotated to more specific terms (1):
RPL26
